GO Biological Process 2018
Organism: Caenorhabditis elegans
Source: WormEnrichr
Each entry lists genes annotated to a Gene Ontology biological process.

thoc-5, ncbp-1, npp-2, thoc-3, thoc-2, thoc-1, npp-5 (mRNA-containing ribonucleoprotein complex export from nucleus (GO:0071427))
F25G6.9, spcs-2, F25G6.8, F52B11.2, spcs-1, F38A1.8, spcs-3 (establishment of protein localization to endoplasmic reticulum (GO:0072599))
ZK632.12, ZK945.8, ensa-1, uri-1, mel-11, C07H6.2, sut-6 (negative regulation of dephosphorylation (GO:0035305))
ubq-2, ubq-1, ned-8, rps-27A, F52C6.3 (modification-dependent macromolecule catabolic process (GO:0043632))
glna-1, glna-2, glna-3, W07E11.1, pyr-1 (glutamine family amino acid biosynthetic process (GO:0009084))
atg-7, lcmt-1, atg-4.1, lgg-3, atg-5 (C-terminal protein amino acid modification (GO:0018410))
npr-3, sro-1, nmur-3, hpr-9, him-6, F57C9.6 (cellular response to radiation (GO:0071478))
vps-18, vps-16, sar-1, sec-23, sec-12, vps-11, vps-41 (regulation of protein complex assembly (GO:0043254))
parg-2, parg-1, hira-1, tag-343, pafo-1 (regulation of chromatin organization (GO:1902275))
unc-129, tig-3, tig-2, daf-7, dbl-1 (regulation of pathway-restricted SMAD protein phosphorylation (GO:0060393))
R07E3.4, C47E12.2, F25B4.7, ant-1.1, ant-1.3, ant-1.2, ant-1.4, acl-3 (mitochondrial membrane organization (GO:0007006))
C50F4.12, rpom-1, pnpt-1, elac-2, mter-4, C08F8.2 (mitochondrial RNA metabolic process (GO:0000959))
wht-8, wht-7, wht-4, wht-3, wht-6, wht-5, wht-2, wht-1 (ocellus pigment biosynthetic process (GO:0008055))
wht-8, wht-7, wht-4, wht-3, wht-6, wht-5, wht-2, wht-1 (eye pigment biosynthetic process (GO:0006726))
wht-8, wht-7, wht-4, wht-3, wht-6, wht-5, wht-2, wht-1 (ommochrome metabolic process (GO:0046152))
W03F9.4, cpt-6, cpt-5, cpt-4, cpt-3, cpt-1 (amino-acid betaine metabolic process (GO:0006577))
catp-1, catp-3, catp-2, nkb-1, nkb-2, nkb-3, eat-6, catp-4 (sodium ion export (GO:0071436))
ser-2, ser-5, tyra-2, C24A8.6, dop-3 (adrenergic receptor signaling pathway (GO:0071875))
snrp-200, prp-18, syf-1, prp-19, isy-1 (spliceosomal conformational changes to generate catalytic conformation (GO:0000393))
sqd-1, tdp-1, msi-1, hrpa-2, rsp-8, R05D3.8, rsp-1 (regulation of nucleobase-containing compound metabolic process (GO:0019219))
clh-5, eat-4, vglu-2, vglu-3, unc-47 (synaptic vesicle cycle (GO:0099504))
evl-18, psf-1, pola-1, K07C5.3, lig-1 (mitotic DNA replication (GO:1902969))
rab-10, pyk-2, pyk-1, rab-8, nhr-6 (cellular response to peptide hormone stimulus (GO:0071375))
atg-7, lgg-2, nprl-2, atg-5, bec-1, lgg-1 (cellular response to nitrogen levels (GO:0043562))
catp-1, catp-3, catp-2, eat-6, catp-4 (ATP hydrolysis coupled cation transmembrane transport (GO:0099132))
got-1.2, mtrr-1, let-268, asns-1, asns-2, mthf-1, M18.3 (aspartate family amino acid biosynthetic process (GO:0009067))
asns-1, asns-2, cec-10, M18.3, C27A7.5 (asparagine metabolic process (GO:0006528))
